Disease: intrinsic asthma
Species: Homo sapiens
Database: Rat Genome Database disease ontology annotations
Description: A chronic asthma that is triggered by factors not attributable to allergies.
Identifier: DOID:9360
Synonyms: non-atopic asthma
Parent terms: is a chronic asthma
Child terms with annotated genes: environmentally induced asthma (22); exercise-induced bronchoconstriction (6); aspirin-induced respiratory disease (28)
Evidence codes: IAGP association of genotype and phenotype; IEP expression pattern

Genes annotated directly (4):
- CHIT1 (chitinase 1): IEP PMID:20090309
- DENND1B (DENN domain containing 1B): IAGP PMID:28668455
- PCDH1 (protocadherin 1): IAGP PMID:23050600
- PKDCC (protein kinase domain containing, cytoplasmic): severity, IAGP PMID:24407380

Further genes annotated to more specific terms (52):
PTGS2, IL4, POSTN, CYSLTR2, PTGER4, NOS2, TAP2, CACNG6, ALOX5, AGER, PLA2G4A, PTGER3, TBX21, HLA-DQB1, HLA-DQA1, LTC4S, TBXA2R, DNAH11, TRPA1, HLA-DOA, TNF, GC, HLA-DPB1, SLC2A10, CTNNA3,
HERC2, TACR1, TENM3, PTGS1, HLA-E, TGFB1, HLA-DRB1, MS4A2, CCR3, CYSLTR1, TAC1, SPINK5, HLA-DRB3, TRPV1, PTGIR, PTGDR2, HLA-B, CDH17, PTGER2, PRKD1, HSPA1B, NGF, HLA-DRB4, CCL5, FANCC,
PRKCA, IL13
